absent amniotic folds
Mus musculus (genes given as human orthologs), Harmonizome dataset MPO Gene-Phenotype Associations

failure of the amnion to form involutions (Mammalian Phenotype Ontology, MP_0001710)

Link: http://www.informatics.jax.org/searches/Phat.cgi?id=MP:0001710
Set type: phenotype
Association: gene-phenotype associations from phenotyping studies of knockout mice
Measurement: association by various assays depending on phenotype

Genes (7):
ACVR1 BECN1 BRCA1 CTNNB1 NODAL PRMT1 WNT3
